# lateral cervical nucleus

Organism: Mus musculus
Source: Alliance of Genome Resources curated wild-type expression
Aspect: anatomical structure

Genes expressed here (1):
- Flt3 (FMS-like tyrosine kinase 3): (TS28, RNA in situ) PMID:7917833

Identifier: EMAPA:37633
Parent terms: is a spinal cord basal nucleus
